Set: PMC4348661-srep08748-s1.pdf-31-PDIK1L PDIK1L
Species: Homo sapiens
Database: Enrichr library Rummagene kinases
Study: PMC4348661
Set type: gene sets mined from supplementary tables of open-access papers
Resource: https://rummagene.com/

Genes (28):
- PPM1F (protein phosphatase, Mg2+/Mn2+ dependent 1F)
- STAB1 (stabilin 1)
- LIMS2 (LIM zinc finger domain containing 2)
- HECTD2 (HECT domain E3 ubiquitin protein ligase 2)
- GNL2 (G protein nucleolar 2)
- SPDL1 (spindle apparatus coiled-coil protein 1)
- IWS1 (interacts with SUPT6H, CTD assembly factor 1)
- HIPK1 (homeodomain interacting protein kinase 1)
- JAM3 (junctional adhesion molecule 3)
- DGKD (diacylglycerol kinase delta)
- INPP5E (inositol polyphosphate-5-phosphatase E)
- ACAP3 (ArfGAP with coiled-coil, ankyrin repeat and PH domains 3)
- ANKFY1 (ankyrin repeat and FYVE domain containing 1)
- MLLT1 (MLLT1 super elongation complex subunit)
- CEP250 (centrosomal protein 250)
- SLC25A24 (solute carrier family 25 member 24)
- PRPF38B (pre-mRNA processing factor 38B)
- PHF20 (PHD finger protein 20)
- IFT74 (intraflagellar transport 74)
- CNTRL (centriolin)
- CDK12 (cyclin dependent kinase 12)
- MFSD11 (major facilitator superfamily domain containing 11)
- ADPGK (ADP dependent glucokinase)
- VWA1 (von Willebrand factor A domain containing 1)
- MED1 (mediator complex subunit 1)
- OGFOD3 (2-oxoglutarate and iron dependent oxygenase domain containing 3)
- LRIG2 (leucine rich repeats and immunoglobulin like domains 2)
- EDC4 (enhancer of mRNA decapping 4)
